Organism: Rattus norvegicus
Source: Rat Genome Database disease ontology annotations
Evidence codes: ISO sequence orthology

Genes annotated directly (1):
- Tubgcp2 (tubulin gamma complex component 2): ISO from OMIM; ISO from ClinVar PMID:25741868

Disease: complex cortical dysplasia with other brain malformations 15
A cortical dysplasia with other brain malformation that is characterized by progressive microcephaly associated with abnormal facial features, hypotonia, and variable global developmental delay with impaired intellectual development and that has material basis in homozygous or compound heterozygous mutation in the TUBGCP2 gene on chromosome 10q26.
Identifier: DOID:0081266
Synonyms: CDCBM15; pachygyria, microcephaly, developmental delay, and dysmorphic facies, with or without seizures; PAMDDFS; TUBGCP2-related condition
Parent terms: is a lissencephaly; is a autosomal recessive disease; is a complex cortical dysplasia with other brain malformations; is a microcephaly; is a epilepsy; is a Facies; is a Developmental Disabilities
